# defense response to other organism

Organism: Rattus norvegicus
Source: Gene Ontology annotations
Aspect: biological process
Further genes annotated only to more specific terms: 666
Evidence codes: IEA electronic annotation; ISO sequence orthology

Reactions triggered in response to the presence of another organism that act to protect the cell or organism from damage caused by that organism.

Genes annotated directly (3):
- AABR07028902.1: involved in, IEA
- Il31ra (interleukin 31 receptor A): acts upstream of or within, ISO
- Lyst (lysosomal trafficking regulator): involved in, IEA

Identifier: GO:0098542
Parent terms: is a defense response; is a response to other organism
Child terms with annotated genes: defense response to protozoan (33); xenophagy (5); defense response to symbiont (648)
